Chrysiogenes arsenatis: curated Gene Ontology annotations
Source: UniProt-GOA
Evidence codes: EXP inferred from experiment

arsenate reductase activity (molecular function, GO:0030611)
- arrA (Arsenate respiratory reductase molybdopterin-containing subunit ArrA): enables, EXP PMID:9738904

periplasmic space (cellular component, GO:0042597)
- arrB (Arsenate respiratory reductase iron-sulfur subunit ArrB): located in, EXP PMID:9738904
- arrA: located in, EXP PMID:9738904
